Transcription factor: KLF6 (KLF transcription factor 6)
Species: Homo sapiens
Database: ChEA3 tissue library, fibroblast
Content: genes co-expressed with the factor in samples of this tissue

Co-expressed genes (300):
SULT1B1, CFLAR, TMEM212, MT-ND5, ADAMTSL3, ORC6, FAM241A, DUSP1, WDPCP, CFAP54, C15orf40, CYSLTR1, PARP15, CDC42EP3P1, CLN5, TIPARP, FTO, METTL21A, ATP9B, SAMD11P1, ABL2, FRK, MORC4, WDFY2, VMP1,
FAM228B, KIAA1328, NOPCHAP1, KPNA5, ODF2L, ASB3, KLF2, CYP3A5, TFAP2A, MIPOL1, SFT2D2, FEZ2, GOSR1, ZFP36L1, NEDD4, TANC2, PPP1R26P1, CCDC125, IER5, ACOT11, ZFP36, RNF115, RP11-253M7.3, ASTN2, LRRFIP2,
TMEM45A, PPP1R15A, RASEF, RP11-192H23.4, ORC4, TBC1D8B, BLOC1S6, AC002543.2, ID1, AK3P5, NFKBIZ, RP11-567G24.1, SSTR1, TBX3, RP11-346C16.2, FSIP2, MTND4P12, KLRD1, AMDHD1, TUBB3P2, RP11-193I22.2, ATXN2, TYRO3P, EID3, RP11-98J23.1,
C4orf36, JUN, SPRY2, OR7E100P, TMEM182, KRT18P57, REL, RP11-397P13.6, KYNU, WTIP, SERTAD2, PEAK1, INTU, SMAD7, ABHD17AP3, CRIPTOP6, AC004813.1, BBS5, MT-ND1, CEP295NL, HLA-DQA1, CTB-75G16.1, KCNB1, PCDHA4, HERC2P5,
ANKLE2, HERC2P8, SLC25A39P1, EPC1, RPS6KA5, ETF1P2, RUNX1, DNM1P51, RP11-635N19.2, TRA2B, SOCS3, PPFIBP1, RPAP2, RP11-437B10.1, ARHGAP22, SGK1, L2HGDH, POLR2J3, NFAT5, YOD1, AC008522.1, CHD2, NBPF9, U2AF1, MTCYBP3,
ZC3H11D, MT-ND2, RGMB, HNRNPRP1, RP11-39E3.4, MEAK7, WHAMMP3, FAM204CP, AKAP13, HNRNPA1P49, RP11-153M7.3, RHOB, KRT18P31, CCN1, HERC4, WEE1, DOCK10, MBD5, AL023806.1, ATP10B, MIDN, DPY19L2P2, KLF7, SLC2A3P4, SMAD2,
KLHL21, SLFNL1, EMP1, RP11-239C9.1, AL136097.1, TMPPE, SPINK9, ARL17A, MED13L, MYLK3, OPHN1, RP11-848G14.5, SRGAP1, XKR9, CNKSR3, CFAP69, SLC25A2, GLIPR1L2, NBPF10, SLC38A9, NAV2, EYS, FAM221A, TPST2P1, IRS2,
RP11-10O17.1, RP11-307A17.2, MCL1, TSLIG3C, FOSL1, LRRC4, TCAF2, AAK1, FOSB, AL590235.1, CCDC122, FMN2, ZNF217, STARD8, TLE4, MTRFR, PDE12, RSRC2, RP11-644F5.10, GGNBP2, TCF7, RPSAP52, MED9, RASAL2, NIBAN3,
RP11-974F13.5, ZNF264, HERC2P9, GPATCH2L, ORAI2, AC017081.1, AC017081.3, MTCYBP18, LRTOMT, PGM5P2, GSG1, RBMS1, SPDYE16, NAV1, CEP95, IER2, NRDE2, FBXL14, CSRNP1, KNOP1P2, MEGF11, ARID1B, TCTN1, IKZF3, AC009060.1,
PCNX4, CDKN1B, TIGD1, RP11-231C14.4, PEX26, ZHX3, TCF4, TRIM52, AC083855.5, AGO3, HELB, BRD2, CYB5R4, RYKP1, BCAR3, MYORG, RP11-823P9.3, RP4-756H11.4, MT-ND3, HMGB1P7, GDNF, AC016549.1, DENND3, ZNF562, MS4A4E,
PDE1C, HTN1, AKAP17BP, MAML2, EGR1, RILPL1, DIP2C-AS1, SPN, MED17, PBX3, FGF5, RILPL2, TSC22D2, ERVFRD-1, UNC80, CCDC85A, EFHC1, ZNF445, FAM180A, C4BPB, GNRHR2, AC010240.2, BNIP3P8, LRIG2, SCAND2P,
C2CD3, CBLB, UTP25, NAIP, SZT2, RP11-745A24.1, LRCH3, NRG1, ETS1, MESTP1, TRIB1, ANKRD12, CAPS, CPEB2, MARK2P8, ZNF471, ARHGAP10, TYW5, ZNF789, GYG2P1, MTCO1P29, PTPN14, SLC35E3, MUC6, RAD51D
